Organism: Homo sapiens
Source: miEAA, GO Annotations indirect mature

microRNAs (1509):
hsa-miR-1255a hsa-miR-380-3p hsa-miR-1295b-3p hsa-miR-6774-3p hsa-miR-324-5p hsa-miR-1224-3p hsa-miR-640 hsa-miR-92a-3p hsa-miR-1233-5p hsa-miR-651-3p hsa-miR-4796-5p hsa-miR-15b-5p hsa-miR-31-5p hsa-miR-1268a hsa-miR-6848-3p hsa-miR-27a-3p hsa-miR-4482-3p hsa-miR-6514-3p hsa-miR-92b-3p hsa-miR-5696 hsa-miR-5698 hsa-miR-3689c hsa-miR-4261 hsa-miR-1279 hsa-miR-4285
hsa-miR-4288 hsa-miR-1237-5p hsa-miR-421 hsa-miR-4292 hsa-miR-8075 hsa-miR-4769-5p hsa-miR-448 hsa-miR-6826-3p hsa-miR-1207-5p hsa-miR-4540 hsa-miR-648 hsa-miR-4699-3p hsa-miR-658 hsa-miR-6840-5p hsa-miR-6867-3p hsa-miR-548u hsa-miR-6776-5p hsa-miR-1265 hsa-miR-1292-5p hsa-miR-1911-5p hsa-miR-579-3p hsa-miR-4498 hsa-miR-6830-5p hsa-miR-4665-5p hsa-miR-548e-5p
hsa-miR-8087 hsa-miR-4685-3p hsa-miR-5589-5p hsa-miR-3622a-5p hsa-miR-4761-3p hsa-miR-637 hsa-miR-4755-3p hsa-miR-676-3p hsa-miR-4711-3p hsa-miR-6887-3p hsa-miR-659-3p hsa-miR-3195 hsa-miR-6165 hsa-miR-5003-3p hsa-miR-6810-5p hsa-miR-6130 hsa-miR-5197-5p hsa-miR-5689 hsa-miR-6877-3p hsa-miR-4276 hsa-miR-1294 hsa-miR-6804-3p hsa-miR-1306-5p hsa-miR-129-2-3p hsa-miR-369-3p
hsa-miR-152-3p hsa-miR-1225-3p hsa-miR-6858-3p hsa-miR-6509-3p hsa-miR-3689b-3p hsa-miR-942-5p hsa-miR-1180-5p hsa-miR-4296 hsa-miR-6083 hsa-miR-520f-5p hsa-miR-3675-3p hsa-miR-5004-5p hsa-miR-557 hsa-miR-4430 hsa-miR-548c-5p hsa-miR-3934-5p hsa-miR-3155b hsa-miR-6731-5p hsa-miR-519d-3p hsa-miR-1343-5p hsa-miR-487b-3p hsa-miR-6890-5p hsa-miR-6879-5p hsa-miR-23c hsa-miR-6773-3p
hsa-miR-6771-3p hsa-miR-143-5p hsa-miR-7158-5p hsa-miR-7111-5p hsa-miR-1470 hsa-miR-6814-5p hsa-miR-1245a hsa-miR-8066 hsa-miR-25-3p hsa-miR-642a-3p hsa-miR-6862-5p hsa-miR-181b-3p hsa-miR-548j-3p hsa-miR-605-5p hsa-miR-7845-5p hsa-miR-496 hsa-miR-3164 hsa-miR-1304-5p hsa-miR-4791 hsa-miR-132-5p hsa-miR-101-3p hsa-miR-4475 hsa-miR-548o-5p hsa-miR-4793-3p hsa-miR-1914-5p
hsa-miR-2392 hsa-miR-5580-3p hsa-miR-6752-3p hsa-miR-6818-5p hsa-miR-20a-5p hsa-miR-16-5p hsa-miR-1289 hsa-miR-18a-5p hsa-miR-4999-5p hsa-miR-6727-3p hsa-miR-4733-5p hsa-miR-7112-5p hsa-miR-6856-5p hsa-miR-125b-5p hsa-miR-635 hsa-miR-223-3p hsa-miR-148a-5p hsa-miR-8485 hsa-miR-96-5p hsa-miR-208a-5p hsa-miR-6751-3p hsa-miR-6812-3p hsa-miR-30a-5p hsa-miR-3149 hsa-miR-204-5p
hsa-miR-376b-5p hsa-miR-6756-3p hsa-miR-25-5p hsa-miR-548t-5p hsa-miR-7162-3p hsa-miR-6855-3p hsa-miR-125a-5p hsa-miR-5195-3p hsa-miR-519d-5p hsa-miR-203a-5p hsa-miR-6833-3p hsa-miR-3160-5p hsa-miR-4757-5p hsa-miR-3130-3p hsa-miR-1264 hsa-miR-3118 hsa-miR-6499-3p hsa-miR-1226-3p hsa-miR-330-3p hsa-miR-6077 hsa-miR-4528 hsa-miR-1324 hsa-miR-4322 hsa-miR-4271 hsa-miR-320b
hsa-miR-548ah-5p hsa-miR-22-3p hsa-miR-3196 hsa-miR-524-5p hsa-miR-518a-5p hsa-miR-301a-3p hsa-miR-302c-3p hsa-miR-378a-3p hsa-miR-638 hsa-miR-599 hsa-miR-744-5p hsa-miR-5189-3p hsa-miR-4712-5p hsa-miR-4713-3p hsa-miR-4492 hsa-miR-4659a-3p hsa-miR-3177-5p hsa-miR-1267 hsa-miR-548ay-5p hsa-miR-3174 hsa-miR-548f-3p hsa-miR-431-5p hsa-miR-7975 hsa-miR-190a-5p hsa-miR-1288-5p
hsa-miR-6829-3p hsa-miR-181a-5p hsa-miR-4695-5p hsa-miR-454-5p hsa-miR-6886-3p hsa-miR-6875-5p hsa-miR-616-5p hsa-miR-770-5p hsa-miR-920 hsa-miR-4662a-5p hsa-miR-4469 hsa-miR-6124 hsa-miR-6844 hsa-miR-3148 hsa-miR-6506-5p hsa-miR-4316 hsa-miR-6835-3p hsa-miR-4735-3p hsa-miR-4722-5p hsa-miR-6501-5p hsa-miR-297 hsa-miR-1231 hsa-miR-4511 hsa-miR-671-5p hsa-miR-1182
hsa-miR-4770 hsa-miR-135b-3p hsa-miR-4420 hsa-miR-548ap-5p hsa-miR-711 hsa-miR-4747-3p hsa-miR-767-3p hsa-miR-466 hsa-miR-9-3p hsa-let-7a-2-3p hsa-miR-520e-3p hsa-miR-1257 hsa-miR-3650 hsa-miR-1200 hsa-miR-9-5p hsa-miR-4731-5p hsa-miR-4762-5p hsa-miR-6809-3p hsa-miR-4484 hsa-miR-885-5p hsa-miR-652-5p hsa-miR-670-3p hsa-miR-548am-3p hsa-miR-6811-5p hsa-miR-105-5p
hsa-miR-501-5p hsa-miR-1538 hsa-miR-1301-5p hsa-miR-4519 hsa-miR-3157-3p hsa-miR-520d-5p hsa-miR-6132 hsa-miR-6792-3p hsa-miR-4719 hsa-miR-6134 hsa-miR-126-3p hsa-miR-429 hsa-miR-4268 hsa-miR-33b-3p hsa-miR-1303 hsa-miR-2116-3p hsa-miR-532-3p hsa-miR-5697 hsa-miR-4257 hsa-miR-605-3p hsa-miR-4696 hsa-miR-6133 hsa-miR-6788-5p hsa-miR-378a-5p hsa-miR-129-5p
hsa-miR-4713-5p hsa-miR-3652 hsa-miR-186-5p hsa-miR-3671 hsa-miR-27b-5p hsa-miR-3922-3p hsa-miR-203b-5p hsa-miR-583 hsa-miR-5197-3p hsa-miR-128-3p hsa-miR-6769a-3p hsa-miR-210-3p hsa-miR-1228-3p hsa-miR-3124-3p hsa-miR-490-5p hsa-miR-510-5p hsa-miR-329-3p hsa-miR-15b-3p hsa-miR-888-3p hsa-miR-367-3p hsa-miR-199a-5p hsa-miR-32-3p hsa-miR-4703-3p hsa-miR-3667-3p hsa-miR-7703
hsa-miR-3157-5p hsa-miR-5196-3p hsa-miR-6832-3p hsa-miR-4458 hsa-miR-608 hsa-miR-3927-3p hsa-miR-3140-5p hsa-miR-632 hsa-miR-644a hsa-miR-4428 hsa-miR-190b-5p hsa-miR-5582-5p hsa-miR-7161-5p hsa-miR-1251-3p hsa-miR-216b-5p hsa-miR-744-3p hsa-miR-6820-3p hsa-miR-3201 hsa-miR-6800-3p hsa-miR-4651 hsa-miR-155-5p hsa-miR-3200-3p hsa-miR-4262 hsa-miR-6851-5p hsa-miR-487a-3p
hsa-miR-6883-3p hsa-miR-4745-3p hsa-miR-4329 hsa-miR-106b-3p hsa-miR-1269a hsa-miR-892a hsa-let-7e-5p hsa-miR-548w hsa-miR-513a-3p hsa-miR-491-5p hsa-miR-4534 hsa-miR-4674 hsa-miR-764 hsa-miR-616-3p hsa-miR-153-3p hsa-miR-3170 hsa-miR-526b-5p hsa-miR-6735-3p hsa-miR-4441 hsa-miR-3187-3p hsa-miR-4320 hsa-miR-6842-5p hsa-miR-6513-5p hsa-miR-6764-5p hsa-miR-17-5p
hsa-miR-130b-5p hsa-miR-6845-3p hsa-miR-5189-5p hsa-miR-18b-3p hsa-miR-6758-5p hsa-miR-6878-5p hsa-miR-762 hsa-miR-151b hsa-miR-181b-2-3p hsa-miR-8059 hsa-miR-548ae-5p hsa-miR-4776-3p hsa-miR-4782-3p hsa-miR-3180-3p hsa-miR-1292-3p hsa-miR-6743-5p hsa-miR-6790-3p hsa-miR-6828-3p hsa-miR-4260 hsa-miR-19a-5p hsa-miR-4783-5p hsa-miR-1301-3p hsa-miR-4781-3p hsa-miR-4694-5p hsa-miR-144-5p
hsa-miR-1305 hsa-miR-6836-3p hsa-miR-675-5p hsa-miR-2355-5p hsa-miR-4294 hsa-miR-4775 hsa-miR-4670-3p hsa-miR-4433b-3p hsa-miR-4436b-5p hsa-miR-548l hsa-miR-6855-5p hsa-miR-670-5p hsa-miR-4485-5p hsa-miR-488-3p hsa-miR-4698 hsa-miR-4270 hsa-miR-4659b-5p hsa-miR-376c-3p hsa-miR-8068 hsa-miR-125a-3p hsa-miR-6885-3p hsa-miR-6769b-3p hsa-miR-4638-5p hsa-miR-499a-3p hsa-miR-7515
hsa-miR-575 hsa-miR-508-3p hsa-miR-140-3p hsa-miR-6088 hsa-miR-1253 hsa-miR-4749-5p hsa-miR-4518 hsa-miR-29b-1-5p hsa-miR-921 hsa-miR-548am-5p hsa-miR-4708-3p hsa-miR-3944-5p hsa-miR-4295 hsa-miR-3649 hsa-miR-130b-3p hsa-miR-4742-3p hsa-miR-6128 hsa-miR-148a-3p hsa-miR-943 hsa-miR-7157-3p hsa-miR-6731-3p hsa-miR-6131 hsa-miR-6728-5p hsa-miR-548av-3p hsa-miR-3180-5p
hsa-miR-365b-5p hsa-miR-5196-5p hsa-miR-5088-3p hsa-miR-548az-3p hsa-miR-296-5p hsa-miR-4313 hsa-miR-150-5p hsa-miR-4741 hsa-miR-873-5p hsa-miR-661 hsa-miR-95-5p hsa-miR-20a-3p hsa-miR-5006-3p hsa-miR-1273h-5p hsa-miR-6791-3p hsa-miR-5739 hsa-miR-3659 hsa-miR-4723-3p hsa-miR-20b-3p hsa-miR-8058 hsa-miR-4736 hsa-miR-6718-5p hsa-miR-5572 hsa-miR-192-3p hsa-miR-877-3p
hsa-miR-4279 hsa-miR-5585-3p hsa-miR-98-5p hsa-miR-4750-3p hsa-miR-548ak hsa-miR-3122 hsa-miR-4283 hsa-miR-4500 hsa-miR-4450 hsa-miR-655-3p hsa-miR-3135b hsa-miR-7113-3p hsa-miR-1268b hsa-miR-4303 hsa-miR-1908-5p hsa-miR-874-3p hsa-miR-6784-3p hsa-miR-550a-3p hsa-miR-6765-3p hsa-miR-214-5p hsa-miR-625-3p hsa-miR-4732-3p hsa-miR-6794-3p hsa-miR-4510 hsa-miR-4701-3p
hsa-miR-4505 hsa-miR-6797-5p hsa-miR-30c-2-3p hsa-miR-3183 hsa-miR-3651 hsa-miR-122b-5p hsa-miR-629-3p hsa-miR-6776-3p hsa-miR-1244 hsa-miR-4677-3p hsa-miR-6865-3p hsa-miR-1915-3p hsa-miR-4632-5p hsa-miR-6785-5p hsa-miR-424-5p hsa-miR-1281 hsa-let-7a-5p hsa-miR-2052 hsa-miR-372-5p hsa-miR-2861 hsa-miR-216b-3p hsa-miR-132-3p hsa-miR-6817-3p hsa-miR-6751-5p hsa-miR-4794
hsa-miR-146b-3p hsa-miR-548ar-3p hsa-miR-4703-5p hsa-miR-6741-3p hsa-miR-4507 hsa-miR-548d-5p hsa-miR-6516-3p hsa-miR-6749-5p hsa-miR-4426 hsa-miR-127-5p hsa-miR-4454 hsa-miR-193b-3p hsa-let-7g-5p hsa-miR-6808-5p hsa-miR-338-3p hsa-miR-4689 hsa-miR-584-5p hsa-miR-5010-5p hsa-miR-580-3p hsa-miR-4446-5p hsa-miR-6763-5p hsa-miR-196a-5p hsa-miR-298 hsa-miR-449c-5p hsa-miR-5683
hsa-miR-3622b-3p hsa-miR-4297 hsa-miR-765 hsa-miR-6724-5p hsa-miR-3192-5p hsa-miR-548d-3p hsa-miR-588 hsa-miR-7114-3p hsa-miR-6789-3p hsa-miR-615-3p hsa-miR-4325 hsa-miR-29a-3p hsa-miR-1178-3p hsa-miR-6073 hsa-miR-1249-5p hsa-miR-5089-5p hsa-miR-221-3p hsa-miR-7705 hsa-miR-4747-5p hsa-miR-6868-3p hsa-miR-3616-5p hsa-miR-208b-5p hsa-miR-504-3p hsa-miR-4780 hsa-miR-7111-3p
hsa-miR-6742-5p hsa-miR-3606-3p hsa-miR-151a-3p hsa-miR-3163 hsa-miR-208b-3p hsa-miR-6846-3p hsa-miR-6783-5p hsa-miR-30e-3p hsa-miR-3199 hsa-miR-424-3p hsa-miR-7150 hsa-miR-19b-2-5p hsa-miR-629-5p hsa-miR-641 hsa-miR-513a-5p hsa-miR-6715b-3p hsa-miR-4639-3p hsa-miR-3619-3p hsa-miR-6760-5p hsa-miR-769-3p hsa-miR-1233-3p hsa-miR-6753-5p hsa-miR-548an hsa-miR-3665 hsa-miR-4319
hsa-miR-21-5p hsa-miR-323a-3p hsa-miR-544b hsa-miR-4479 hsa-miR-302b-3p hsa-miR-541-3p hsa-miR-574-5p hsa-miR-3685 hsa-miR-6871-5p hsa-miR-590-3p hsa-miR-128-2-5p hsa-miR-5580-5p hsa-miR-2054 hsa-miR-3161 hsa-miR-6085 hsa-miR-498-5p hsa-let-7d-5p hsa-miR-6794-5p hsa-miR-185-3p hsa-miR-1468-3p hsa-miR-1587 hsa-miR-185-5p hsa-miR-5703 hsa-miR-26a-1-3p hsa-miR-3175
hsa-miR-6786-3p hsa-miR-515-3p hsa-miR-548p hsa-miR-3691-5p hsa-miR-4474-3p hsa-miR-15a-3p hsa-miR-514b-3p hsa-miR-520h hsa-miR-7-2-3p hsa-miR-4442 hsa-miR-362-3p hsa-miR-548au-5p hsa-miR-3180 hsa-miR-6735-5p hsa-miR-4783-3p hsa-miR-3125 hsa-miR-6742-3p hsa-miR-432-3p hsa-miR-5693 hsa-miR-6744-5p hsa-miR-4676-5p hsa-miR-6079 hsa-miR-628-3p hsa-miR-320d hsa-miR-5688
hsa-miR-335-5p hsa-miR-4284 hsa-miR-6507-5p hsa-miR-7977 hsa-miR-3613-3p hsa-miR-3190-3p hsa-miR-548e-3p hsa-miR-7112-3p hsa-miR-4436a hsa-miR-944 hsa-miR-3116 hsa-miR-299-3p hsa-miR-6893-3p hsa-miR-4735-5p hsa-miR-371a-5p hsa-miR-3689d hsa-miR-5587-3p hsa-miR-7158-3p hsa-miR-6732-5p hsa-miR-7159-3p hsa-miR-6739-5p hsa-miR-6874-3p hsa-miR-4522 hsa-miR-5582-3p hsa-miR-423-5p
hsa-miR-340-5p hsa-miR-6074 hsa-miR-548ar-5p hsa-miR-137-3p hsa-miR-3614-5p hsa-miR-548a-3p hsa-miR-548h-3p hsa-miR-4766-5p hsa-miR-5694 hsa-miR-6744-3p hsa-miR-6743-3p hsa-miR-5003-5p hsa-miR-495-3p hsa-miR-6890-3p hsa-miR-675-3p hsa-let-7i-5p hsa-miR-4654 hsa-miR-4668-5p hsa-miR-142-3p hsa-miR-24-3p hsa-miR-4433b-5p hsa-miR-526b-3p hsa-miR-4636 hsa-miR-4443 hsa-miR-520g-3p
hsa-miR-30d-3p hsa-miR-586 hsa-miR-506-5p hsa-miR-1910-5p hsa-miR-126-5p hsa-miR-5702 hsa-miR-520b-3p hsa-miR-4662a-3p hsa-miR-6876-3p hsa-miR-485-5p hsa-miR-512-3p hsa-miR-630 hsa-miR-6732-3p hsa-miR-1827 hsa-miR-6750-5p hsa-miR-4729 hsa-miR-664a-5p hsa-miR-450a-2-3p hsa-miR-6511a-5p hsa-miR-134-5p hsa-miR-6516-5p hsa-miR-3973 hsa-miR-183-3p hsa-miR-320c hsa-miR-4691-5p
hsa-miR-30c-1-3p hsa-miR-4520-3p hsa-miR-4652-3p hsa-miR-5692b hsa-miR-4801 hsa-miR-4486 hsa-miR-4476 hsa-miR-6873-5p hsa-miR-548ae-3p hsa-miR-612 hsa-miR-497-3p hsa-miR-625-5p hsa-miR-4691-3p hsa-miR-3176 hsa-miR-218-5p hsa-miR-4692 hsa-miR-411-3p hsa-miR-211-3p hsa-miR-876-5p hsa-miR-6864-3p hsa-miR-519a-3p hsa-miR-7159-5p hsa-miR-1246 hsa-miR-4705 hsa-miR-3622a-3p
hsa-miR-6072 hsa-miR-147a hsa-miR-5681a hsa-miR-520a-3p hsa-miR-6884-5p hsa-miR-500a-5p hsa-miR-6859-5p hsa-miR-642b-5p hsa-miR-6747-3p hsa-miR-6500-3p hsa-miR-619-5p hsa-miR-1271-5p hsa-miR-4658 hsa-miR-31-3p hsa-miR-1179 hsa-miR-3915 hsa-miR-4772-3p hsa-miR-603 hsa-miR-6835-5p hsa-miR-4253 hsa-miR-4646-5p hsa-miR-6892-5p hsa-miR-5092 hsa-miR-6766-5p hsa-miR-576-5p
hsa-miR-6821-3p hsa-miR-372-3p hsa-miR-3928-3p hsa-miR-4768-3p hsa-miR-376c-5p hsa-miR-302d-3p hsa-miR-7704 hsa-miR-4773 hsa-miR-652-3p hsa-miR-3940-5p hsa-miR-3173-5p hsa-miR-3920 hsa-miR-212-5p hsa-miR-148b-3p hsa-miR-19a-3p hsa-miR-204-3p hsa-miR-3198 hsa-miR-196b-5p hsa-miR-4467 hsa-miR-6876-5p hsa-miR-6772-3p hsa-miR-567 hsa-miR-451a hsa-miR-642a-5p hsa-miR-143-3p
hsa-miR-1322 hsa-miR-455-3p hsa-miR-663a hsa-miR-4739 hsa-miR-548ac hsa-miR-518a-3p hsa-miR-7110-5p hsa-miR-216a-5p hsa-miR-433-5p hsa-miR-634 hsa-miR-552-3p hsa-miR-6781-5p hsa-miR-1227-3p hsa-miR-155-3p hsa-miR-6749-3p hsa-miR-4489 hsa-miR-5009-5p hsa-miR-1238-5p hsa-miR-4647 hsa-miR-507 hsa-miR-4434 hsa-miR-548ab hsa-miR-26b-5p hsa-miR-6866-3p hsa-miR-4728-3p
hsa-miR-3121-3p hsa-miR-518f-3p hsa-miR-3620-5p hsa-miR-28-5p hsa-miR-766-3p hsa-miR-3151-5p hsa-miR-4749-3p hsa-miR-3137 hsa-miR-2110 hsa-miR-4433a-3p hsa-miR-302e hsa-miR-888-5p hsa-miR-181d-5p hsa-miR-302a-5p hsa-miR-4643 hsa-miR-6807-5p hsa-miR-34a-5p hsa-miR-8082 hsa-miR-6864-5p hsa-miR-130a-5p hsa-miR-548i hsa-miR-937-5p hsa-miR-3147 hsa-miR-4716-5p hsa-miR-4697-3p
hsa-miR-4793-5p hsa-miR-4463 hsa-miR-2355-3p hsa-miR-1237-3p hsa-miR-518c-3p hsa-miR-520d-3p hsa-miR-3914 hsa-miR-4644 hsa-miR-7848-3p hsa-miR-548y hsa-miR-5590-5p hsa-miR-1285-3p hsa-miR-4688 hsa-miR-4799-5p hsa-miR-6839-3p hsa-miR-1321 hsa-miR-4706 hsa-miR-1263 hsa-miR-1248 hsa-miR-3912-5p hsa-miR-15a-5p hsa-miR-4445-5p hsa-miR-8055 hsa-miR-192-5p hsa-miR-6842-3p
hsa-miR-6767-3p hsa-miR-6799-3p hsa-miR-3133 hsa-miR-6860 hsa-miR-153-5p hsa-miR-548z hsa-miR-1224-5p hsa-miR-6795-3p hsa-miR-5000-3p hsa-miR-374b-5p hsa-miR-6869-5p hsa-miR-5011-3p hsa-miR-7855-5p hsa-miR-5583-3p hsa-miR-136-5p hsa-miR-940 hsa-miR-550b-3p hsa-miR-5088-5p hsa-miR-203b-3p hsa-miR-502-3p hsa-miR-6808-3p hsa-miR-4784 hsa-miR-93-3p hsa-miR-6726-5p hsa-miR-6840-3p
hsa-miR-3074-3p hsa-miR-423-3p hsa-miR-1193 hsa-miR-892b hsa-miR-6895-3p hsa-miR-561-3p hsa-miR-409-3p hsa-miR-6836-5p hsa-miR-4300 hsa-miR-6081 hsa-miR-4723-5p hsa-miR-8056 hsa-miR-8064 hsa-miR-215-5p hsa-miR-4731-3p hsa-miR-1272 hsa-miR-7110-3p hsa-miR-4423-3p hsa-miR-4695-3p hsa-miR-4251 hsa-miR-3936 hsa-miR-3158-3p hsa-miR-8085 hsa-miR-636 hsa-miR-7-5p
hsa-miR-769-5p hsa-miR-8081 hsa-miR-6801-5p hsa-miR-3145-5p hsa-miR-5591-5p hsa-miR-4533 hsa-miR-4537 hsa-miR-4514 hsa-miR-4767 hsa-miR-195-5p hsa-miR-7851-3p hsa-miR-149-5p hsa-miR-6803-3p hsa-miR-4308 hsa-miR-4789-3p hsa-miR-6778-5p hsa-miR-548bb-5p hsa-miR-6780a-5p hsa-miR-6878-3p hsa-miR-6891-3p hsa-miR-5087 hsa-let-7b-5p hsa-miR-183-5p hsa-miR-548c-3p hsa-miR-6777-3p
hsa-miR-1260b hsa-miR-885-3p hsa-miR-6502-3p hsa-miR-335-3p hsa-miR-647 hsa-miR-1273h-3p hsa-miR-1912-3p hsa-miR-377-5p hsa-miR-4753-3p hsa-miR-4495 hsa-miR-4662b hsa-miR-382-5p hsa-miR-222-3p hsa-miR-922 hsa-miR-199b-5p hsa-miR-191-5p hsa-miR-6883-5p hsa-miR-3179 hsa-miR-573 hsa-miR-433-3p hsa-miR-6126 hsa-miR-503-5p hsa-miR-544a hsa-miR-1238-3p hsa-miR-548j-5p
hsa-miR-5001-5p hsa-miR-548aq-5p hsa-miR-142-5p hsa-miR-4768-5p hsa-miR-580-5p hsa-miR-548ad-5p hsa-miR-100-3p hsa-miR-342-3p hsa-miR-542-3p hsa-miR-6831-5p hsa-miR-199a-3p hsa-miR-5695 hsa-miR-3150a-3p hsa-miR-6502-5p hsa-miR-650 hsa-miR-3156-5p hsa-miR-6805-5p hsa-miR-5581-5p hsa-miR-6873-3p hsa-miR-939-5p hsa-miR-5000-5p hsa-miR-483-3p hsa-miR-1250-3p hsa-miR-6875-3p hsa-miR-5190
hsa-miR-3119 hsa-miR-9500 hsa-miR-2277-5p hsa-miR-3680-3p hsa-miR-32-5p hsa-miR-4520-2-3p hsa-miR-3925-5p hsa-miR-8072 hsa-miR-550b-2-5p hsa-miR-4710 hsa-miR-7151-3p hsa-miR-3153 hsa-miR-1-3p hsa-miR-4732-5p hsa-miR-587 hsa-miR-6851-3p hsa-miR-5586-5p hsa-miR-1291 hsa-miR-29b-2-5p hsa-miR-6793-3p hsa-miR-2681-3p hsa-miR-33a-3p hsa-miR-4263 hsa-miR-3927-5p hsa-miR-1537-5p
hsa-miR-3924 hsa-miR-3666 hsa-miR-6828-5p hsa-miR-548a-5p hsa-miR-382-3p hsa-miR-3686 hsa-miR-5571-5p hsa-miR-151a-5p hsa-miR-223-5p hsa-miR-4744 hsa-miR-4760-3p hsa-miR-4752 hsa-miR-212-3p hsa-miR-379-3p hsa-miR-4504 hsa-miR-1910-3p hsa-miR-4452 hsa-miR-3925-3p hsa-miR-18a-3p hsa-miR-23b-3p hsa-miR-4272 hsa-miR-3140-3p hsa-miR-6819-3p hsa-miR-6811-3p hsa-miR-4425
hsa-miR-6748-3p hsa-miR-7976 hsa-miR-4740-3p hsa-miR-3618 hsa-miR-3184-5p hsa-miR-6760-3p hsa-miR-3689a-3p hsa-miR-1304-3p hsa-miR-3619-5p hsa-miR-3663-5p hsa-miR-4649-3p hsa-miR-6837-5p hsa-miR-494-3p hsa-miR-3934-3p hsa-miR-4718 hsa-miR-3605-5p hsa-miR-6862-3p hsa-miR-1307-3p hsa-miR-887-5p hsa-miR-106b-5p hsa-miR-29c-3p hsa-miR-3144-5p hsa-miR-6816-5p hsa-miR-6501-3p hsa-miR-6825-5p
hsa-miR-4438 hsa-miR-1236-3p hsa-miR-3714 hsa-miR-1286 hsa-miR-214-3p hsa-miR-4717-3p hsa-miR-200c-3p hsa-miR-6511b-5p hsa-miR-3662 hsa-miR-6806-5p hsa-miR-3187-5p hsa-miR-548b-3p hsa-miR-103a-2-5p hsa-miR-6514-5p hsa-miR-320a-3p hsa-miR-4680-5p hsa-miR-193b-5p hsa-miR-7114-5p hsa-miR-6813-3p hsa-miR-4786-3p hsa-miR-411-5p hsa-miR-8065 hsa-miR-6075 hsa-miR-4697-5p hsa-miR-4685-5p
hsa-miR-6780b-5p hsa-miR-29a-5p hsa-miR-6780b-3p hsa-miR-5589-3p hsa-miR-4778-3p hsa-miR-219b-3p hsa-let-7c-5p hsa-miR-519c-3p hsa-miR-520c-3p hsa-miR-4446-3p hsa-miR-6858-5p hsa-miR-4707-5p hsa-miR-19b-3p hsa-miR-187-3p hsa-miR-373-5p hsa-miR-4480 hsa-miR-365a-5p hsa-miR-202-3p hsa-miR-3155a hsa-miR-130a-3p hsa-miR-6774-5p hsa-miR-1202 hsa-miR-4708-5p hsa-miR-181c-5p hsa-miR-2114-5p
hsa-miR-4789-5p hsa-miR-27b-3p hsa-miR-208a-3p hsa-miR-100-5p hsa-miR-1247-3p hsa-miR-6847-3p hsa-miR-3672 hsa-miR-4667-3p hsa-miR-4726-3p hsa-miR-4646-3p hsa-miR-6795-5p hsa-miR-6766-3p hsa-miR-106a-5p hsa-miR-4287 hsa-miR-3123 hsa-miR-520f-3p hsa-miR-548x-3p hsa-miR-4448 hsa-miR-6857-5p hsa-miR-2682-5p hsa-miR-892c-5p hsa-miR-660-3p hsa-miR-3621 hsa-miR-6761-5p hsa-miR-664b-3p
hsa-miR-7106-3p hsa-miR-302c-5p hsa-miR-519e-3p hsa-miR-6815-3p hsa-miR-3167 hsa-miR-26a-5p hsa-miR-1295b-5p hsa-miR-6829-5p hsa-miR-203a-3p hsa-miR-3130-5p hsa-miR-6768-5p hsa-miR-4763-3p hsa-miR-7850-5p hsa-miR-3654 hsa-miR-3678-3p hsa-miR-873-3p hsa-miR-3942-3p hsa-miR-7847-3p hsa-miR-4324 hsa-miR-4455 hsa-miR-8057 hsa-miR-383-3p hsa-miR-4471 hsa-miR-4525 hsa-miR-6823-5p
hsa-miR-450b-3p hsa-miR-6813-5p hsa-miR-520a-5p hsa-miR-149-3p hsa-miR-7109-5p hsa-miR-4488 hsa-miR-5586-3p hsa-miR-3911 hsa-miR-6870-5p hsa-miR-3612 hsa-miR-6838-5p hsa-miR-371a-3p hsa-let-7f-5p hsa-miR-495-5p hsa-miR-1296-3p hsa-miR-4724-3p hsa-miR-3065-5p hsa-miR-148b-5p hsa-miR-154-3p hsa-miR-548s hsa-miR-6775-3p hsa-miR-525-5p hsa-miR-6798-5p hsa-miR-6779-5p hsa-miR-4269
hsa-miR-511-3p hsa-miR-6499-5p hsa-miR-6515-3p hsa-miR-129-1-3p hsa-miR-6803-5p hsa-miR-4309 hsa-miR-6504-3p hsa-miR-6867-5p hsa-miR-6787-5p hsa-miR-527 hsa-miR-6733-5p hsa-miR-4790-3p hsa-miR-766-5p hsa-miR-30a-3p hsa-miR-6831-3p hsa-miR-27a-5p hsa-miR-653-3p hsa-miR-4470 hsa-miR-7974 hsa-miR-6752-5p hsa-miR-3940-3p hsa-miR-3942-5p hsa-miR-6734-3p hsa-miR-103a-3p hsa-miR-3156-3p
hsa-miR-200b-3p hsa-miR-29b-3p hsa-miR-6802-3p hsa-miR-8052 hsa-miR-1255b-5p hsa-miR-1277-5p hsa-miR-139-3p hsa-miR-194-5p hsa-miR-4684-5p hsa-miR-548n hsa-miR-6756-5p hsa-miR-10a-5p hsa-miR-4639-5p hsa-miR-6720-5p hsa-miR-6791-5p hsa-miR-182-5p hsa-miR-3926 hsa-miR-4524b-3p hsa-miR-374a-3p hsa-miR-384 hsa-miR-3529-3p hsa-miR-607 hsa-miR-4765 hsa-miR-4494 hsa-miR-4743-5p
hsa-miR-20b-5p hsa-miR-1199-5p hsa-miR-518d-3p hsa-miR-5187-3p hsa-miR-34b-5p hsa-miR-4429 hsa-miR-4291 hsa-miR-4795-5p hsa-miR-4256 hsa-miR-23a-3p hsa-miR-6888-5p hsa-miR-4513 hsa-miR-548az-5p hsa-miR-3960 hsa-miR-1976 hsa-miR-5692c hsa-miR-4482-5p hsa-miR-5006-5p hsa-miR-4499 hsa-miR-519e-5p hsa-miR-6893-5p hsa-miR-107 hsa-miR-3120-3p hsa-miR-4529-3p hsa-miR-1260a
hsa-miR-301b-3p hsa-miR-345-3p hsa-miR-370-5p hsa-miR-657 hsa-miR-3065-3p hsa-miR-564 hsa-miR-18b-5p hsa-miR-4252 hsa-miR-585-3p hsa-miR-30b-3p hsa-miR-760 hsa-miR-128-1-5p hsa-miR-4311 hsa-miR-5588-3p hsa-miR-2467-3p hsa-miR-6721-5p hsa-miR-3184-3p hsa-miR-6822-5p hsa-miR-373-3p hsa-miR-450a-1-3p hsa-miR-6887-5p hsa-miR-371b-3p hsa-miR-432-5p hsa-miR-4678 hsa-miR-7702
hsa-miR-1290 hsa-miR-4716-3p hsa-miR-181b-5p hsa-miR-676-5p hsa-miR-4524a-3p hsa-miR-4769-3p hsa-miR-497-5p hsa-miR-4795-3p hsa-miR-2113 hsa-miR-4648 hsa-miR-6127 hsa-miR-4666b hsa-miR-7155-5p hsa-miR-514a-3p hsa-miR-3126-5p hsa-miR-3127-3p hsa-miR-4435 hsa-miR-5011-5p hsa-miR-7-1-3p hsa-miR-1276 hsa-miR-374a-5p hsa-miR-346 hsa-miR-548as-3p hsa-miR-139-5p hsa-miR-8079
hsa-miR-513c-3p hsa-miR-6090 hsa-miR-5699-5p hsa-miR-758-3p hsa-miR-1252-3p hsa-miR-6737-3p hsa-miR-3913-5p hsa-miR-6834-5p hsa-miR-4728-5p hsa-miR-3186-3p hsa-miR-668-3p hsa-miR-4756-5p hsa-miR-3913-3p hsa-miR-4437 hsa-miR-3141 hsa-miR-4803 hsa-miR-7973 hsa-miR-6086 hsa-miR-4641 hsa-miR-4701-5p hsa-miR-642b-3p hsa-miR-92a-2-5p hsa-miR-514b-5p hsa-miR-6512-3p hsa-miR-449b-3p
hsa-miR-122-5p hsa-miR-1203 hsa-miR-5002-5p hsa-miR-7843-5p hsa-miR-302a-3p hsa-miR-4493 hsa-miR-548aj-3p hsa-miR-6856-3p hsa-miR-519b-3p hsa-miR-4762-3p hsa-miR-6722-3p hsa-miR-4509 hsa-miR-6770-5p hsa-miR-145-5p hsa-miR-6515-5p hsa-miR-5584-5p hsa-miR-1296-5p hsa-miR-4433a-5p hsa-miR-375-3p hsa-miR-4656 hsa-miR-124-3p hsa-miR-4423-5p hsa-miR-3190-5p hsa-miR-1243 hsa-miR-450b-5p
hsa-miR-211-5p hsa-miR-188-5p hsa-miR-4307 hsa-let-7g-3p hsa-miR-3691-3p hsa-miR-6882-3p hsa-miR-4687-3p hsa-miR-627-3p hsa-miR-6832-5p hsa-miR-591 hsa-miR-6827-5p hsa-miR-4796-3p hsa-miR-26a-2-3p hsa-miR-518b hsa-miR-302f hsa-miR-10b-5p hsa-miR-6740-5p hsa-miR-6849-3p hsa-miR-4286 hsa-miR-623 hsa-miR-3978 hsa-miR-4725-3p hsa-miR-4466 hsa-miR-548ah-3p hsa-miR-296-3p
hsa-miR-194-3p hsa-miR-367-5p hsa-miR-186-3p hsa-miR-6838-3p hsa-miR-3154 hsa-miR-6778-3p hsa-miR-3194-5p hsa-miR-4517 hsa-miR-4797-5p hsa-miR-328-5p hsa-miR-5010-3p hsa-miR-345-5p hsa-miR-3675-5p hsa-miR-619-3p hsa-miR-3646 hsa-miR-4659a-5p hsa-miR-6853-5p hsa-miR-3679-5p hsa-miR-3941 hsa-miR-615-5p hsa-miR-6129 hsa-miR-6843-3p hsa-miR-7853-5p hsa-miR-4516 hsa-miR-6728-3p
hsa-miR-7113-5p hsa-miR-1185-5p hsa-miR-5699-3p hsa-miR-501-3p hsa-miR-3938 hsa-miR-6758-3p hsa-miR-3679-3p hsa-miR-4635 hsa-miR-1262 hsa-miR-665 hsa-miR-4711-5p hsa-miR-8063 hsa-miR-4659b-3p hsa-miR-371b-5p hsa-miR-559 hsa-miR-3178 hsa-miR-4743-3p hsa-miR-410-3p hsa-miR-4496 hsa-miR-5186 hsa-miR-4779 hsa-miR-548bb-3p hsa-miR-5590-3p hsa-miR-548b-5p hsa-miR-1275
hsa-miR-515-5p hsa-miR-2277-3p hsa-miR-505-3p hsa-miR-93-5p hsa-miR-30b-5p hsa-miR-548h-5p hsa-miR-6894-5p hsa-miR-4758-5p hsa-miR-34b-3p hsa-miR-3614-3p hsa-miR-6859-3p hsa-miR-1825 hsa-miR-6715b-5p hsa-miR-219a-5p hsa-miR-4427 hsa-miR-4786-5p hsa-miR-610 hsa-miR-6754-5p hsa-miR-370-3p hsa-miR-4421 hsa-miR-7154-3p hsa-miR-499b-3p hsa-miR-552-5p hsa-miR-7106-5p hsa-miR-190a-3p
hsa-miR-761 hsa-miR-7852-3p hsa-miR-339-5p hsa-miR-4700-3p hsa-miR-197-3p hsa-miR-135a-5p hsa-miR-6885-5p hsa-miR-3150b-3p hsa-miR-374c-5p hsa-miR-1266-5p hsa-miR-4675 hsa-miR-545-3p hsa-miR-548as-5p hsa-miR-3134 hsa-miR-3916 hsa-miR-4687-5p hsa-miR-33a-5p hsa-miR-5787 hsa-miR-5008-3p hsa-miR-3185 hsa-miR-34c-5p hsa-miR-4265 hsa-miR-4722-3p hsa-miR-4746-3p hsa-miR-6773-5p
hsa-miR-5579-5p hsa-miR-363-3p hsa-miR-3202 hsa-miR-1909-3p hsa-miR-548aq-3p hsa-miR-4436b-3p hsa-miR-4734 hsa-miR-6715a-3p hsa-miR-5571-3p hsa-miR-4679 hsa-miR-5193 hsa-miR-4301 hsa-miR-626 hsa-miR-378g hsa-miR-4755-5p hsa-miR-188-3p hsa-miR-4771 hsa-miR-19b-1-5p hsa-miR-6736-5p hsa-miR-484 hsa-miR-454-3p hsa-miR-6790-5p hsa-miR-6799-5p hsa-miR-3609 hsa-miR-4306
hsa-miR-4312 hsa-miR-1269b hsa-miR-224-5p hsa-miR-6880-5p hsa-miR-1208 hsa-miR-4267 hsa-miR-377-3p hsa-miR-4282 hsa-miR-4640-3p

microRNA set: chemical synaptic transmission (GO:0007268)
